# Proteins Involved in Female Infertility

Organism: Homo sapiens
Source: Enrichr library Elsevier Pathway Collection
Set type: genes taking part in a curated pathway
Resource: http://www.transgene.ru/disease-pathways/

Genes (60):
PLK1, MSX2, FOXO3, ESR1, SMAD2, GPX1, PGR, NPR2, GDF9, MSH4, MLH1, FSHR, SOX17, MTHFR, KLF5, BMP15, CTNNB1, UBE2A, SMAD3, CSF1, FKBP4, SMO, ZFP36L2, PDE4D, PTPRN2,
FETUB, PMS2, CD9, MLH3, PTGS2, IRS2, YBX2, DICER1, CDK1, GJA4, KISS1, ZP3, CDC42, STAG3, EGR1, LIF, DLGAP5, LPAR3, SCARB1, AMBP, PDE3A, LEP, SMAD4, CHEK2, CDH1,
GH1, ADAMTS1, MAPK1, TNFAIP6, DAZ1, MSX1, FSHB, UCHL1, CFTR, PADI6
